PD227928
Homo sapiens, Probes & Drugs

Targets (4):
- RAB9A (RAB9A, member RAS oncogene family): biochemical pActivity 5.55
- MAPT (microtubule associated protein tau): biochemical pActivity 4.95
- GAA (alpha glucosidase): biochemical pActivity 4.5
- NPC1 (NPC intracellular cholesterol transporter 1): biochemical pActivity 5.5
